Organism: Gallus gallus
Source: Gene Ontology annotations
Aspect: molecular function
Evidence codes: IBA biological aspect of ancestor

Genes annotated directly (1):
- AASS (aminoadipate-semialdehyde synthase): enables, IBA

GO term: saccharopine dehydrogenase activity
Catalysis of the cleavage of N6-(L-1,3-dicarboxypropyl)-L-lysine to release an amino acid (lysine or glutamate), with the concomitant reduction of an electron acceptor.
Identifier: GO:0004753
Parent terms: is a oxidoreductase activity, acting on the CH-NH group of donors, NAD or NADP as acceptor
Child terms with annotated genes: saccharopine dehydrogenase (NADP+, L-lysine-forming) activity (1); saccharopine dehydrogenase (NAD+, L-glutamate-forming) activity (1)
